GRM1 (Homo sapiens): relations recorded in MSigDB transcription factor motif sets

GRM1 has its expression controlled by ESR1; GATA1; GATA4; HSF1; HSF2; MAZ; MECOM; REST; RFX1; RORA; TCF3; VDR.